Organism: Gallus gallus
Source: Gene Ontology annotations
Aspect: biological process
Evidence codes: IBA biological aspect of ancestor; IEA electronic annotation

Genes annotated directly (3):
- CCDC146 (coiled-coil domain containing 146): involved in, IEA
- MEIG1 (meiosis/spermiogenesis associated 1): involved in, IBA
- SPAG17 (sperm associated antigen 17): involved in, IEA

GO term: manchette assembly
The aggregation, arrangement and bonding together of a set of components to form a manchette.
Identifier: GO:1905198
Synonyms: manchette formation
Parent terms: is a cellular component assembly; part of spermatid development
